GO term: oxidative RNA demethylase activity
Species: Gallus gallus
Database: Gene Ontology annotations
Description: Catalysis of the removal of a methyl group from one or more nucleosides within a RNA molecule involving the oxidation (i.e. electron loss) of one or more atoms.
Identifier: GO:0035515
Synonyms: 2-oxoglutarate-dependent RNA demethylase
Parent terms: is a 2-oxoglutarate-dependent dioxygenase activity; is a demethylase activity; is a catalytic activity, acting on RNA
Child terms with annotated genes: mRNA N1-methyladenosine dioxygenase activity (1); mRNA N6-methyladenosine dioxygenase activity (4); tRNA demethylase activity (2)
Aspect: molecular function
Evidence codes: IBA biological aspect of ancestor; IEA electronic annotation

Genes annotated directly (1):
- ALKBH1 (alkB homolog 1, histone H2A dioxygenase): enables, IBA; IEA

Genes annotated directly: enables, IEA (4):
- JMJD6 (arginine demethylase and lysine hydroxylase)
- ALKBH5 (alkB, alkylation repair homolog 5 (E. coli))
- ALKBH3 (alkB homolog 3, alpha-ketoglutaratedependent dioxygenase)
- FTO (FTO, alpha-ketoglutarate dependent dioxygenase)

Further genes annotated to more specific terms (2):
- METTL4 (methyltransferase like 4)
- METTL3 (methyltransferase like 3)
